PMC6825138-41598 2019 52063 MOESM1 ESM.xlsx-8 STRING BP Up-Gene Names 7
Homo sapiens, Enrichr library Rummagene signatures

Study: PMC6825138
Set type: gene sets mined from supplementary tables of open-access papers
Resource: https://rummagene.com/

Labelled up (16):
- ASRGL1 (asparaginase and isoaspartyl peptidase 1)
- C1S (complement C1s)
- CAPN1 (calpain 1)
- CNDP2 (carnosine dipeptidase 2)
- HRG (histidine rich glycoprotein)
- LTA4H (leukotriene A4 hydrolase)
- MMP9 (matrix metallopeptidase 9)
- PGK1 (phosphoglycerate kinase 1)
- PLG (plasminogen)
- PRDX5 (peroxiredoxin 5)
- PSME1 (proteasome activator subunit 1)
- S100A8 (S100 calcium binding protein A8)
- SERPINA3 (serpin family A member 3)
- SERPINB1 (serpin family B member 1)
- UBA1 (ubiquitin like modifier activating enzyme 1)
- VCP (valosin containing protein)
